cortical actin cytoskeleton organization
Rattus norvegicus, Gene Ontology annotations

A process that is carried out at the cellular level which results in the assembly, arrangement of constituent parts, or disassembly of actin-based cytoskeletal structures in the cell cortex, i.e. just beneath the plasma membrane.

Identifier: GO:0030866
Synonyms: actin cortex stabilization; cortical actin cytoskeleton organisation; cortical actin cytoskeleton stabilization
Parent terms: is a actin cytoskeleton organization; is a cortical cytoskeleton organization
Child terms with annotated genes: actin cortical patch organization (3); actomyosin contractile ring organization (8); terminal web assembly (3)
Aspect: biological process
Evidence codes: IBA biological aspect of ancestor; IEA electronic annotation; IMP mutant phenotype; ISO sequence orthology; ISS sequence or structural similarity

Genes annotated directly (10):
- Rab13 (RAB13, member RAS oncogene family): involved in, IMP PMID:23419316
- Misp (mitotic spindle positioning): involved in, IEA; ISO
- Rhoq (ras homolog family member Q): involved in, IBA; ISO
- Kcnc3 (potassium voltage-gated channel subfamily C member 3): involved in, ISS; ISO
- Nckap1l (NCK associated protein 1 like): involved in, ISO
- Cdk5 (cyclin-dependent kinase 5): involved in, IMP PMID:15331630
- Llgl1 (LLGL scribble cell polarity complex component 1): involved in, IBA; ISO
- Dlg1 (discs large MAGUK scaffold protein 1): involved in, ISS; ISO
- Plek (pleckstrin): involved in, IEA; ISO
- Arf6 (ARF GTPase 6): involved in, IEA; ISO

Genes annotated directly: acts upstream of or within, ISO (6):
Cavin3 Calr Asb7 Akap11 Tln1 Ehd2

Genes annotated directly: involved in, IEA (4):
Epb41, Epb41l1, Epb41l2, Epb41l3

Genes annotated directly: involved in, IBA (5):
- Arpc1a (actin related protein 2/3 complex, subunit 1A)
- Arpc1b (actin related protein 2/3 complex, subunit 1B)
- Nckap1 (NCK-associated protein 1)
- Rock1 (Rho-associated coiled-coil containing protein kinase 1)
- Rock2 (Rho-associated coiled-coil containing protein kinase 2)

Further genes annotated to more specific terms (14):
Actr3, Actr3b, Anlnl1, Arpc2, Ezr, Gulp1, Iqgap2, Iqgap3, Pdcd6ip, Plec, Pls1, Racgap1, Rtkn, Vil1
